Organism: Homo sapiens
Source: ChEA3 tissue library, retina
Content: genes co-expressed with the factor in samples of this tissue

Co-expressed genes (300):
RTL8A, PAFAH1B3, TRAPPC1, ZMYM3, DLGAP4, LZTR1, SMARCB1, LPCAT4, CTDNEP1, KCTD17, LDOC1, HIRA, HNRNPUL1, PCGF2, CALM3, SAMD1, KMT2B, PRR14, ZSWIM4, DCTN2, KPTN, CSNK2B, PRCC, UBQLN4, DBNDD1,
PPIL2, NUP62, UBA1, ZNF580, NLGN2, GPS2, SF3A1, MLLT1, GSK3A, CHERP, EPS15L1, ATXN7L3, MBD6, SAMD10, PMM1, GGT7, ESS2, PTOV1, TBC1D25, MED12, PSMC5, ATN1, ANKRD54, RPL28, PTMS,
EGLN2, ANKRD13B, TMUB2, FSD1, VPS16, TRIR, ZNF444, GGA3, DGCR8, DYNLRB1, TMEM86B, RAB11FIP3, MIDN, MGRN1, PRR12, RAB15, MAPK7, ATXN2L, PCIF1, MNT, GDI1, UBE2L3, SNX12, CIZ1, CIB2,
UBE2Z, HECTD3, DCTN1, AP000347.4, LIN37, CABLES2, OTUD5, PRXL2B, SF1, RALY, EDC3, ZNF592, FGD1, POM121C, CMIP, ZMIZ2, POLDIP3, SAP130, MAP2K7, NELFCD, XRCC1, BAHCC1, VSIG10L, CHTF8, NCOA5,
CRTC2, CACNB1, ACTR1A, PELP1, TOX2, GID8, FIZ1, SETD1A, CYTH2, CACNG7, PRAF2, CCDC97, CSNK1E, L1CAM, PDZD11, RPS16, UBE2V1, SMARCD3, RAB11B, RTL6, PRMT2, R3HDM4, RNF167, RPL10, FLOT2,
MAPK11, LSS, RBPMS2, SH2B1, VPS28, F8A1, CTA-963H5.5, ELAVL1, FBRS, GNAS, CSNK1D, RPS15, CARM1, SREBF2, RTN2, SGSM3, CNPPD1, RUSC1, ZNF428, TBC1D17, BCORL1, BEX3, KIFC2, MAGED2, STRADA,
RBM10, PPP2R1A, FKBP1B, POM121, RTL8C, STRN4, CTNNBL1, PSMF1, NEDD8, RNPS1, CAMTA2, SMARCC2, MRTFA, CDK16, SCRT2, RP11-2C24.9, MANBAL, MRPL27, CLIP3, TUBG1, PCBP2, TLE5, BAG6, DYNLL1, PPP1R11,
MED15, BANF1, MICAL1, COMMD7, CNOT3, TCEA2, TM9SF4, BASP1, IDH3B, DVL2, RPL18, RNASEK, DNAAF3, DPF1, ERAL1, GRIN2D, MORC2, UBAP2L, ASXL1, SEPTIN5, MVD, PAF1, ERCC1, B4GALNT1, SNRPA,
VPS25, PITPNB, DNTTIP1, ABTB1, PLXNA3, WDR45, IGLON5, PIANP, PCDHGC3, NAT14, IFT27, TADA3, EIF4E2, FAM50A, PPP6R2, SUGP1, ARF3, SUPT4H1, POLR3H, TOP3B, MEIS3, TTC9B, DTD1, U2AF1, MAMLD1,
TAF15, SRCAP, MPND, CS, LCMT1, MAP1LC3B, DENND4B, ARRB2, RGP1, WIPF2, RNF44, PHF12, CDKN2D, CCDC184, TBKBP1, NAA10, ANO8, MED14, NEURL4, SP2, PACS1, NIPSNAP1, TFG, HDHD5, RIPOR1,
USF2, TRIM28, SIN3B, PSME3, YTHDF1, WIZ, UXT, C19orf12, PCED1A, BID, ARHGAP33, NPRL3, TSC2, ZGLP1, PSENEN, CAPNS1, KDM6B, SLC35H1, WASH6P, AP3D1, LSM7, MED25, ATP5PF, CHKB, SETD1B,
SF3A2, TMEM39B, NKIRAS2, TAF4, CHD3, SMARCA4, MAST2, MYL6B, CAPZB, TAF6, ELMO2, VAPB, ATP5PO, ADORA2A, SDR39U1, KIF3C, MEA1, CENPT, GDAP1L1, FAM156B, DESI1, FBL, PLBD2, SPPL3, PI4KAP2

Transcription factor: SOX12 (SRY-box transcription factor 12)
